GO term: methionine adenosyltransferase complex
Species: Danio rerio
Database: Gene Ontology annotations
Description: A multimeric enzyme complex composed of variable numbers of catalytic alpha subunits, and noncatalytic beta subunits. The beta subunits are believed to have a regulatory function. The enzyme complex catalyzes the synthesis of S-adenosylmethionine (AdoMet), which is the major methyl group donor, participating in the methylation of proteins, DNA, RNA, phospholipids, and other small molecules.
Identifier: GO:0048269
Synonyms: MAT complex
Parent terms: is a intracellular protein-containing complex; is a transferase complex
Aspect: cellular component
Evidence codes: IBA biological aspect of ancestor; ISS sequence or structural similarity

Genes annotated directly (1):
- mat2b (methionine adenosyltransferase 2 non-catalytic beta subunit methionine): part of, ISS; IBA
